Transcription factor: ISL2 (ISL LIM homeobox 2)
Species: Homo sapiens
Database: TransmiR v3, ChIP-seq

Level 1: binding at a predicted promoter (40):
- hsa-mir-101-2
- hsa-mir-12136
- hsa-mir-1243
- hsa-mir-1284
- hsa-mir-1301
- hsa-mir-1302-10
- hsa-mir-1302-3
- hsa-mir-146a
- hsa-mir-153-1
- hsa-mir-153-2
- hsa-mir-1538
- hsa-mir-3142
- hsa-mir-3145
- hsa-mir-3150b
- hsa-mir-4437
- hsa-mir-4503
- hsa-mir-4633
- hsa-mir-4678
- hsa-mir-4696
- hsa-mir-4726
- hsa-mir-4734
- hsa-mir-4785
- hsa-mir-4793
- hsa-mir-486-1
- hsa-mir-5093
- hsa-mir-5707
- hsa-mir-580
- hsa-mir-595
- hsa-mir-606
- hsa-mir-626
- hsa-mir-6715b
- hsa-mir-6775
- hsa-mir-6859-2
- hsa-mir-6867
- hsa-mir-7-3
- hsa-mir-7161
- hsa-mir-7704
- hsa-mir-7973-1
- hsa-mir-8082
- hsa-mir-885

Level 2: binding at a promoter supported by high-throughput data (28):
hsa-mir-5089 hsa-mir-647 hsa-mir-6514 hsa-mir-636 hsa-mir-320a hsa-mir-762 hsa-mir-4721 hsa-mir-2909 hsa-mir-4727 hsa-mir-5091 hsa-mir-1914 hsa-mir-1236 hsa-mir-6802 hsa-mir-5001 hsa-mir-7111 hsa-mir-1278 hsa-mir-6516 hsa-mir-6803 hsa-mir-5094 hsa-mir-6812 hsa-mir-5009 hsa-mir-4438 hsa-mir-6804 hsa-mir-3128 hsa-mir-3115
hsa-mir-6859-3 hsa-mir-1253 hsa-mir-4485
